Set: Cementum
Species: Homo sapiens
Database: Enrichr library Jensen TISSUES
Set type: genes or proteins expressed in a tissue or cell type
Resource: http://tissues.jensenlab.org/

Genes (28):
- ACP5 (acid phosphatase 5, tartrate resistant)
- ALPL (alkaline phosphatase, biomineralization associated)
- AMBN (ameloblastin)
- AMELX (amelogenin X-linked)
- AMELY (amelogenin Y-linked)
- BGLAP (bone gamma-carboxyglutamate protein)
- BGN (biglycan)
- BMP2 (bone morphogenetic protein 2)
- BMP7 (bone morphogenetic protein 7)
- CEMP1 (cementum protein 1)
- DSPP (dentin sialophosphoprotein)
- ENAM (enamelin)
- ENPP1 (ectonucleotide pyrophosphatase/phosphodiesterase 1)
- FGF2 (fibroblast growth factor 2)
- FMOD (fibromodulin)
- GDF5 (growth differentiation factor 5)
- HEBP1 (heme binding protein 1)
- IBSP (integrin binding sialoprotein)
- LAMC3 (laminin subunit gamma 3)
- MUL1 (mitochondrial E3 ubiquitin protein ligase 1)
- NOTCH1 (notch receptor 1)
- POSTN (periostin)
- RUNX2 (RUNX family transcription factor 2)
- SP7 (Sp7 transcription factor)
- SPP1 (secreted phosphoprotein 1)
- SPTA1 (spectrin alpha, erythrocytic 1)
- TNFRSF11B (TNF receptor superfamily member 11b)
- TNFSF11 (TNF superfamily member 11)
